GO term: L-glutamine biosynthetic process
Species: Drosophila melanogaster
Database: Gene Ontology annotations
Description: The chemical reactions and pathways resulting in the formation of L-glutamine.
Identifier: GO:1901704
Synonyms: L-glutamine anabolism; L-glutamine biosynthesis; L-glutamine formation; L-glutamine synthesis
Parent terms: is a L-glutamine metabolic process; is a glutamate family amino acid biosynthetic process
Aspect: biological process
Evidence codes: IBA biological aspect of ancestor; IEA electronic annotation; IGI genetic interaction; IMP mutant phenotype; NAS non-traceable author statement

Genes annotated directly (2):
- Gs1 (Glutamine synthetase 1): involved in, IGI with Sps1 PMID:19755423; IMP PMID:19755423; IEA; IBA
- Gs2 (Glutamine synthetase 2): involved in, NAS PMID:11753421; IEA; IBA
